# AHCTF1 (AT-hook containing transcription factor 1)

Organism: Homo sapiens
Source: ChEA3 tissue library, skin
Content: genes co-expressed with the factor in samples of this tissue

Co-expressed genes (300):
HEATR1 TASOR2 PDS5A LRPPRC NUFIP2 HNRNPU XPO1 ICE1 RBM12 G3BP1 PRKDC IPO7 TOPBP1 DDX21 DHX15 RLIM RBM27 ANAPC1 UHMK1 ECPAS TNPO1 SMCHD1 NUP155 NUP153 DHX9
TRIP12 CHD1 U2SURP DOCK4 CAPRIN1 WAPL CLTC XPO4 OPA1 CAND1 RIF1 SRSF1 UBR5 ATR ATP13A3 HAUS6 CSE1L OTUD4 USP24 DDX18 NUP205 CNOT1 NUCKS1 SELENOI PHF3
KLHL11 HSPA4 AGPS RANBP2 TOMM70 SERBP1 PIK3C2A NRIP1 NCBP1 HSPD1 POLR1B UGGT1 CEBPZ NCKAP1 UBE3A KIF5B GEMIN5 POLA1 SACS DDX6 HSPA8 NCAPD3 UBE3C NDC1 URB1
RC3H2 MED13 UTP20 CDK12 RBM12B RP11-488L18.4 TFRC TPR FRYL TOP2A FMNL2 UBA2 FAM91A1 GUF1 POLQ CSDE1 CHD8 PPP4R3B KIF11 FRMD3 LARP4 MRPS30 KLHL15 NAA50 PTPN11
EXOC5 RFWD3 EIF4G2 POU2F1 SYNCRIP BIRC6 USP9X AFF4 ETF1 PANK3 CKAP5 UBQLN1 IPO5 CELF1 NSUN2 URB2 SPAG9 PSME4 VIRMA ARHGAP19 QSER1 MATR3 BRCA2 MTREX BTAF1
TMPO MTAP LRRC58 KPNB1 RALGAPB DIS3 ABCE1 HMMR GMPS ACACA HUWE1 DCAF1 ATAD2 CHD4 PDCD11 UHRF2 LMBR1 MRPL49P2 WDR36 EIF3A NUP98 WDR75 ARPP19 YWHAG HSPA9
N4BP2 MIB1 TEX10 SLC4A7 PURB RNF169 STRN MDN1 AGPAT5 KNTC1 NSD1 PIK3R4 RBM15 PPP4R2 FUBP1 FBXW11 NUCLEOLIN ASXL2 BRIP1 ANLN LRBA ARFGEF1 RFC3 PBRM1 FBXO28
KIF2A UCHL5 MIS18BP1 DDX3X BUB1B TFAM SUZ12 TXLNG ASCC3 YME1L1 HNRNPK ZDHHC20 RLF ANKRD17 ARFGEF2 AKAP11 TAOK1 ERCC6L RASSF8 CEP192 DTL AZIN1 CANX SOCS4 ADAM17
DYNC1H1 SMC6 RP11-627K11.3 MAN2A1 MCM8 CPSF6 PRP4K BNIP3P24 TTI1 USP34 GTF3C4 TOP2B VPS13A LARS1 SFPQ XPO5 FAM20B PPP1CC SMC4 AMER1 RB1 PRMT3 INTS8 SMARCA5 RNMT
NUP50 MYSM1 USP12 BPNT2 WDR3 CCT6A NCAPG PRRC2C POLR1A USP7 PCNX1 UBR4 AGFG1 ELK4 PCDHB17P YTHDF3 SF3B3 NEMP1 HSP90AB1 ZNF507 MSH6 ZNF644 LRP6 UBR1 SMC5
TUBB8P1 RP11-613F22.6 XRCC5 AP1G1 TGS1 GTF2I SLC25A36 TCF20 FOXR2 VWA8 MCMBP MCL1 NPM1 PLAA PRPF40A PICALM RBBP8 XPR1 CBL TMEM245 ANKRD50 STAG1 IPO11 RANBP6 BOD1L1
FOXJ3 LTN1 NR2C2 KTN1 CCNA2 SPCS3 HOMER1 CIP2A NUDT21 CHUK RAB3GAP2 MASTL TM9SF3 BMS1P22 PHF14 GPD2 BNIP3P22 KNL1 JMJD1C CEP350 TAS2R3 PTBP3 WDR43 SMG1P2 TNKS2
